Gene set: VSIG1
Species: Homo sapiens
Database: Enrichr library BioPlex 2017
Set type: proteins that physically interact with the named protein or belong to its complex
Resource: http://bioplex.hms.harvard.edu/

Genes (54):
- ABCB8 (ATP binding cassette subfamily B member 8)
- ALG10 (ALG10 alpha-1,2-glucosyltransferase)
- AP3S1 (adaptor related protein complex 3 subunit sigma 1)
- ATP2A3 (ATPase sarcoplasmic/endoplasmic reticulum Ca2+ transporting 3)
- ATR (ATR checkpoint kinase)
- C4A (complement C4A (Chido/Rodgers blood group))
- CDS1 (CDP-diacylglycerol synthase 1)
- COG4 (component of oligomeric golgi complex 4)
- COG5 (component of oligomeric golgi complex 5)
- COG6 (component of oligomeric golgi complex 6)
- COQ5 (coenzyme Q5, methyltransferase)
- CYP20A1 (cytochrome P450 family 20 subfamily A member 1)
- DAGLB (diacylglycerol lipase beta)
- DEPDC1 (DEP domain containing 1)
- EXOG (exo/endonuclease G)
- FANCL (FA complementation group L)
- GHITM (growth hormone inducible transmembrane protein)
- GK (glycerol kinase)
- GLMN (glomulin)
- GPN3 (GPN-loop GTPase 3)
- HUS1 (HUS1 checkpoint clamp component)
- INTS2 (integrator complex subunit 2)
- INTS4 (integrator complex subunit 4)
- INTS7 (integrator complex subunit 7)
- IP6K1 (inositol hexakisphosphate kinase 1)
- KIDINS220 (kinase D interacting substrate 220)
- MDN1 (midasin AAA ATPase 1)
- MFN2 (mitofusin 2)
- NF1 (neurofibromin 1)
- NLRX1 (NLR family member X1)
- PPP2R5E (protein phosphatase 2 regulatory subunit B'epsilon)
- RANBP6 (RAN binding protein 6)
- RRP1 (ribosomal RNA processing 1)
- RTN4 (reticulon 4)
- RUFY1 (RUN and FYVE domain containing 1)
- SFXN5 (sideroflexin 5)
- SLC25A17 (solute carrier family 25 member 17)
- SLC35F2 (solute carrier family 35 member F2)
- SLC67A1 (solute carrier family 67 member 1)
- TARBP1 (tRNA guanosine 2 -O-methyltransferase TARBP1)
- TBCD (tubulin folding cofactor D)
- TIMELESS (timeless circadian regulator)
- TMEM160 (transmembrane protein 160)
- TNPO2 (transportin 2)
- TNPO3 (transportin 3)
- TTI1 (TELO2 interacting protein 1)
- TUBA4A (tubulin alpha 4a)
- TUBB3 (tubulin beta 3 class III)
- TUBGCP4 (tubulin gamma complex component 4)
- UBE4A (ubiquitination factor E4A)
- URB2 (URB2 ribosome biogenesis homolog)
- UTP20 (UTP20 small subunit processome component)
- XPO7 (exportin 7)
- XPR1 (xenotropic and polytropic retrovirus receptor 1)
